purine nucleoside triphosphate catabolic process
Danio rerio, Gene Ontology annotations

The chemical reactions and pathways resulting in the breakdown of purine nucleoside triphosphate, a compound consisting of a purine base linked to a ribose or deoxyribose sugar esterified with triphosphate on the sugar.

Identifier: GO:0009146
Synonyms: purine nucleoside triphosphate breakdown; purine nucleoside triphosphate catabolism; purine nucleoside triphosphate degradation
Parent terms: is a purine nucleoside triphosphate metabolic process; is a nucleoside phosphate catabolic process
Child terms with annotated genes: purine deoxyribonucleoside triphosphate catabolic process (4)
Aspect: biological process
Evidence codes: IBA biological aspect of ancestor

Genes annotated directly (1):
- itpa (inosine triphosphatase (nucleoside triphosphate pyrophosphatase)): involved in, IBA

Further genes annotated to more specific terms (4):
- nudt15 (nudix (nucleoside diphosphate linked moiety X)-type motif 15)
- samhd1a (SAM domain and HD domain 1a)
- si:ch73-236c18.8 (si:ch73-236c18.8)
- si:ch73-236c18.9 (si:ch73-236c18.9)
